microRNA set: peptide binding (GO:0042277)
Species: Mus musculus
Database: miEAA, GO Annotations indirect mature

microRNAs (116):
mmu-miR-216a-5p mmu-miR-466j mmu-miR-27a-3p mmu-miR-344d-3p mmu-miR-466l-5p mmu-miR-26a-5p mmu-miR-328-3p mmu-miR-466q mmu-miR-669m-5p mmu-miR-291a-5p mmu-miR-335-5p mmu-miR-126a-5p mmu-miR-30e-5p mmu-miR-883a-5p mmu-miR-1968-5p mmu-miR-466e-3p mmu-miR-409-3p mmu-miR-362-5p mmu-miR-9-5p mmu-miR-5123 mmu-miR-223-3p mmu-miR-410-3p mmu-miR-541-5p mmu-miR-466e-5p mmu-miR-466h-5p
mmu-miR-297a-5p mmu-miR-331-3p mmu-miR-539-3p mmu-miR-673-3p mmu-miR-3060-3p mmu-miR-486a-5p mmu-miR-146a-5p mmu-miR-760-3p mmu-miR-7b-5p mmu-miR-181d-5p mmu-miR-669c-3p mmu-miR-19b-3p mmu-miR-344h-3p mmu-miR-669n mmu-miR-212-3p mmu-miR-324-3p mmu-miR-129-5p mmu-miR-882 mmu-miR-155-5p mmu-miR-369-3p mmu-miR-690 mmu-miR-466n-3p mmu-miR-374b-5p mmu-miR-335-3p mmu-miR-568
mmu-miR-340-5p mmu-miR-466i-3p mmu-miR-297b-3p mmu-miR-153-3p mmu-miR-383-5p mmu-miR-301b-3p mmu-miR-883b-3p mmu-miR-27b-3p mmu-miR-5098 mmu-miR-466i-5p mmu-miR-291b-3p mmu-miR-24-3p mmu-miR-5101 mmu-let-7b-5p mmu-miR-3473c mmu-miR-181c-5p mmu-miR-181a-5p mmu-miR-466m-5p mmu-miR-33-5p mmu-miR-3969 mmu-miR-149-5p mmu-miR-3065-5p mmu-miR-466f-3p mmu-miR-381-3p mmu-miR-466a-5p
mmu-miR-34b-5p mmu-miR-599 mmu-miR-142a-5p mmu-miR-425-5p mmu-miR-466n-5p mmu-miR-7a-5p mmu-miR-292a-5p mmu-miR-466d-5p mmu-miR-290a-5p mmu-miR-185-5p mmu-miR-376c-3p mmu-miR-466a-3p mmu-miR-486b-5p mmu-miR-142a-3p mmu-miR-1187 mmu-miR-344e-3p mmu-miR-495-3p mmu-miR-466p-5p mmu-miR-30b-3p mmu-miR-467f mmu-miR-574-5p mmu-miR-362-3p mmu-miR-592-5p mmu-miR-124-3p mmu-miR-669g
mmu-miR-3074-1-3p mmu-miR-329-3p mmu-miR-1199-5p mmu-miR-3473a mmu-miR-3058-5p mmu-miR-669m-3p mmu-miR-883a-3p mmu-miR-455-5p mmu-miR-543-3p mmu-miR-466d-3p mmu-miR-1192 mmu-miR-466k mmu-miR-291b-5p mmu-miR-181b-5p mmu-miR-216b-5p mmu-miR-467g
